Relations of Homo sapiens MIRLET7A1 in curated interaction databases, through Pathway Commons

MIRLET7A1 interacts with ADARB1 (BioGRID) [PMID 28431233]; AIMP1 (BioGRID) [PMID 28431233]; AIMP2 (BioGRID) [PMID 28431233]; APOBEC3B (BioGRID) [PMID 28431233]; AQR (BioGRID) [PMID 28431233]; ARFGAP1 (BioGRID) [PMID 25457611]; ATF1 (BioGRID) [PMID 28431233]; ATXN2L (BioGRID) [PMID 28431233]; C1QBP (BioGRID) [PMID 28431233]; CPSF2 (BioGRID) [PMID 28431233]; CPSF6 (BioGRID) [PMID 28431233]; DARS1 (BioGRID) [PMID 28431233]; DDX1 (BioGRID) [PMID 28431233]; DDX21 (BioGRID) [PMID 28431233]; DDX3X (BioGRID) [PMID 28431233]; DHX36 (BioGRID) [PMID 28431233]; DHX37 (BioGRID) [PMID 28431233]; EDC4 (BioGRID) [PMID 28431233]; EIF2AK2 (BioGRID) [PMID 28431233]; EPRS1 (BioGRID) [PMID 28431233]; ERAL1 (BioGRID) [PMID 28431233]; ESRP1 (BioGRID) [PMID 28431233]; FAM114A1 (BioGRID) [PMID 25457611]; FAM98A (BioGRID) [PMID 28431233]; FAM98B (BioGRID) [PMID 28431233].
MIRLET7A1 interacts with FUS (BioGRID) [PMID 28431233]; G3BP2 (BioGRID) [PMID 28431233]; GRSF1 (BioGRID) [PMID 28431233]; HNRNPA0 (BioGRID) [PMID 28431233]; HNRNPA1 (BioGRID) [PMID 28431233]; HNRNPA2B1 (BioGRID) [PMID 28431233]; HNRNPA3 (BioGRID) [PMID 28431233]; HNRNPF (BioGRID) [PMID 28431233]; HNRNPH1 (BioGRID) [PMID 28431233]; HNRNPH2 (BioGRID) [PMID 28431233]; HNRNPH3 (BioGRID) [PMID 28431233]; HNRNPK (BioGRID) [PMID 28431233]; HNRNPL (BioGRID) [PMID 28431233]; HNRNPM (BioGRID) [PMID 28431233]; HNRNPR (BioGRID) [PMID 28431233]; IARS1 (BioGRID) [PMID 28431233]; IGF2BP1 (BioGRID) [PMID 28431233]; IGF2BP2 (BioGRID) [PMID 28431233]; IGF2BP3 (BioGRID) [PMID 28431233]; KARS1 (BioGRID) [PMID 28431233]; KHSRP (BioGRID) [PMID 29020972]; KNOP1 (BioGRID) [PMID 28431233]; LARP7 (BioGRID) [PMID 28431233]; LARS1 (BioGRID) [PMID 28431233]; LIN28A (BioGRID) [PMID 25457611, 28431233].
MIRLET7A1 interacts with LIN28B (BioGRID) [PMID 28431233]; LRPPRC (BioGRID) [PMID 28431233]; LSM10 (BioGRID) [PMID 28431233]; LSM11 (BioGRID) [PMID 28431233]; MARS1 (BioGRID) [PMID 28431233]; MATR3 (BioGRID) [PMID 28431233]; MSI1 (BioGRID) [PMID 28431233]; MSI2 (BioGRID) [PMID 28431233]; NOL6 (BioGRID) [PMID 28431233]; NONO (BioGRID) [PMID 28431233]; NUDT16L1 (BioGRID) [PMID 28431233]; NUDT21 (BioGRID) [PMID 28431233]; NUFIP2 (BioGRID) [PMID 28431233]; PDCD11 (BioGRID) [PMID 28431233]; PGAM5 (BioGRID) [PMID 28431233]; PLOD1 (BioGRID) [PMID 28431233]; PRMT1 (BioGRID) [PMID 28431233]; PTBP1 (BioGRID) [PMID 28431233]; PUM1 (BioGRID) [PMID 28431233]; PUM2 (BioGRID) [PMID 28431233]; PURA (BioGRID) [PMID 28431233]; QARS1 (BioGRID) [PMID 28431233]; RAB10 (BioGRID) [PMID 25457611]; RARS1 (BioGRID) [PMID 28431233]; RBFOX2 (BioGRID) [PMID 28431233].
MIRLET7A1 interacts with RBM10 (BioGRID) [PMID 28431233]; RBM14 (BioGRID) [PMID 28431233]; RBM14-RBM4 (BioGRID) [PMID 28431233]; RBM4 (BioGRID) [PMID 28431233]; RTCB (BioGRID) [PMID 28431233]; SAFB (BioGRID) [PMID 28431233]; SF3A1 (BioGRID) [PMID 28431233]; SF3B1 (BioGRID) [PMID 28431233]; SF3B2 (BioGRID) [PMID 28431233]; SF3B3 (BioGRID) [PMID 28431233]; SF3B4 (BioGRID) [PMID 28431233]; SFPQ (BioGRID) [PMID 28431233]; SPOUT1 (BioGRID) [PMID 28431233]; STRBP (BioGRID) [PMID 28431233]; SUGP2 (BioGRID) [PMID 28431233]; SYAP1 (BioGRID) [PMID 25457611]; SYMPK (BioGRID) [PMID 28431233]; SYNCRIP (BioGRID) [PMID 28431233]; TAF15 (BioGRID) [PMID 28431233]; TENT2 (BioGRID) [PMID 28431233]; TRA2A (BioGRID) [PMID 28431233]; TRA2B (BioGRID) [PMID 28431233]; TRIM25 (BioGRID) [PMID 25457611, 29117863]; TUT4 (BioGRID) [PMID 25457611, 28431233]; TUT7 (BioGRID) [PMID 28431233].
MIRLET7A1 interacts with U2SURP (BioGRID) [PMID 28431233]; UPF1 (BioGRID) [PMID 28431233]; UTP20 (BioGRID) [PMID 28431233]; YBX1 (BioGRID) [PMID 28431233]; YBX2 (BioGRID) [PMID 28431233]; YBX3 (BioGRID) [PMID 28431233]; ZC3HAV1 (BioGRID) [PMID 25457611]; ZFR (BioGRID) [PMID 28431233]; ZNF346 (BioGRID) [PMID 28431233].